Organism: Danio rerio
Source: Gene Ontology annotations
Aspect: biological process
Further genes annotated only to more specific terms: 366
Evidence codes: IBA biological aspect of ancestor; IEA electronic annotation

Genes annotated directly (4):
- aff3 (ALF transcription elongation factor 3): involved in, IBA
- aff4 (ALF transcription elongation factor 4): involved in, IBA
- chrnb1l (cholinergic receptor, nicotinic, beta 1 (muscle) like): involved in, IEA
- pcsk1nl (proprotein convertase subtilisin/kexin type 1 inhibitor, like): involved in, IEA

GO term: nervous system process
An organ system process carried out by any of the organs or tissues of the neurological system.
Identifier: GO:0050877
Synonyms: neurological system process; neurophysiological process
Parent terms: is a system process
Child terms with annotated genes: nervous system process involved in regulation of systemic arterial blood pressure (1); regulation of respiratory gaseous exchange by nervous system process (1); sensory perception (260); transmission of nerve impulse (14); neuronal action potential propagation (2); cognition (22); neuromuscular process (42); detection of mechanical stimulus involved in sensory perception of sound (8); cerebrospinal fluid circulation (8); chemical synaptic transmission, postsynaptic (35)
